GO term: cyclic-di-GMP binding
Species: Pseudomonas aeruginosa PAO1
Database: Gene Ontology annotations
Description: Binding to cyclic-di-GMP, cyclic dimeric guanosine monophosphate.
Identifier: GO:0035438
Synonyms: 3',5'-cyclic di-GMP binding; c-di-GMP binding; cyclic dinucleotide di-GMP binding
Parent terms: is a cyclic nucleotide binding; is a guanyl ribonucleotide binding; is a anion binding
Aspect: molecular function
Evidence codes: IDA direct assay; IEA electronic annotation; IPI physical interaction

Genes annotated directly (4):
- fleQ (transcriptional regulator FleQ): enables, IDA PMID:18485075; IPI with c-di-GMP PMID:24167275
- PA4379 (hypothetical protein): enables, IDA PMID:28263305
- PA4608 (hypothetical protein): enables, IDA PMID:17096419; IDA PMID:21280119; IDA PMID:21310957; IEA
- pelD (pellicle/biofilm biosynthesis protein PelD): enables, IPI with c-di-GMP PMID:22605337; IPI with c-di-GMP PMID:22810222

Genes annotated directly: enables, IEA (7):
- alg44 (alginate biosynthesis protein Alg44)
- PA0012 (hypothetical protein)
- PA2799 (hypothetical protein)
- PA2989 (hypothetical protein)
- PA3353 (hypothetical protein)
- PA4324 (hypothetical protein)
- pilZ (type 4 fimbrial biogenesis protein PilZ)
